Disease: autosomal recessive distal hereditary motor neuronopathy 6
Species: Danio rerio
Database: Alliance of Genome Resources disease annotations
Description: An autosomal recessive distal hereditary motor neuronopathy characterized by onset of distal muscle weakness in early infancy and that has material basis in homozygous mutation in the REEP1 gene on chromosome 2p11.
Identifier: DOID:0081425
Synonyms: distal hereditary motor neuropathy, autosomal recessive 6; distal spinal muscular atrophy, autosomal recessive, 6; Distal Spinal Muscular Atrophy Type 6; DSMA6; HMNR6
Parent terms: is a autosomal recessive distal hereditary motor neuronopathy
Evidence codes: IEA electronic annotation

Associated genes (1):
- reep1 (receptor accessory protein 1): implicated via orthology, IEA based on REEP1 (Hsa)
